Organism: Homo sapiens
Source: GeneSigDB
Tissue: Lung
Study organism: Human
Platform: affy_U133A
Source paper: PMID 17145885, Table1a1

Genes (7):
AQP3 CCNG2 CEP68 KLHL24 PDCD4 PELI1 TMT1A

Signature: Lung_Kobayashi06_07genes
Table 1a. Genes up-regulated by CL-387 785 at 6 hours NOTE: List of the top up-regulated and down-regulated genes based on an analysis comparing CL-387 785 versus pooled  DMSO/gefitinib–treated samples at 6 hours of treatment. Ranking was based on t score. Fold-change was determined by the fold difference between the means of grouped specimens  and the genes demonstrating a >2-fold difference are shown.
